Relations of Saccharomyces cerevisiae PEX14 in curated interaction databases, through Pathway Commons

PEX14 interacts with CCR4 (BioGRID) [PMID 29158339]; COG4 (IntAct/BioGRID) [PMID 10688190]; CTR9 (IntAct/BioGRID) [PMID 18719252]; EHD3 (IntAct/BioGRID) [PMID 18719252]; PEX1 (IntAct/BioGRID) [PMID 16911527, 26842748, 29321502]; PEX10 (IntAct/BioGRID) [PMID 12667447, 22375831, 27823812]; PEX12 (IntAct/BioGRID) [PMID 11370741, 12667447, 22375831, 27823812]; PEX13 (IntAct/BioGRID) [PMID 9094717, 9312008, 10087260, 11071920, 11101511, 12453410 and 14 more]; PEX19 (IntAct/BioGRID) [PMID 12876220, 18467557]; PEX2 (IntAct/BioGRID) [PMID 12667447, 19687296, 22375831, 22500805, 26644516, 27823812]; PEX3 (BioGRID) [PMID 10087260]; PEX5 (IntAct/BioGRID) [PMID 9094717, 9312008, 10087260, 12667447, 12876220, 15456864 and 8 more]; PEX6 (IntAct/BioGRID) [PMID 16911527, 18467557, 26842748, 29321502]; PEX7 (IntAct/BioGRID) [PMID 9094717, 9312008, 9425153, 10087260, 12167700, 16107331 and 2 more]; PHB2 (BioGRID) [PMID 22375831]; PPA2 (IntAct/BioGRID) [PMID 18719252]; SGM1 (BioGRID) [PMID 22875988]; SSA1 (IntAct) [PMID 19536198].
PEX14 is in a complex with PEX13 (IntAct) [PMID 14681455, 20079383].